Organism: Homo sapiens
Source: Alliance of Genome Resources disease annotations
Evidence codes: IAGP association of genotype and phenotype

Associated genes (1):
- GATA1 (GATA binding protein 1): implicated, IAGP

Disease: X-linked thrombocytopenia with beta-thalassemia
A hematopoietic system disease characterized by variable thrombocytopenia, hemolytic anemia, splenomegaly, and abnormalities in hemoglobin chain synthesis resulting in imbalance between the alpha and beta chains that has material basis in homozygous or hemizygous missense mutation in the DNA binding domain of the GATA1 gene on chromosome Xp11.23.
Identifier: DOID:0111767
Synonyms: beta-thalassemia-X-linked thrombocytopenia syndrome; thrombocytopenia, platelet dysfunction, hemolysis, and imbalanced globin synthesis; XLTT
Parent terms: is a X-linked recessive disease; is a beta thalassemia; is a thrombocytopenia; is a Hemolysis
